Organism: Xenopus tropicalis
Source: Gene Ontology annotations
Aspect: biological process
Evidence codes: IBA biological aspect of ancestor

Genes annotated directly (1):
- tmcc2 (transmembrane and coiled-coil domain family 2): involved in, IBA

Further genes annotated to more specific terms (3):
psen1, aph1a, psen2

GO term: amyloid precursor protein metabolic process
The chemical reactions and pathways involving amyloid precursor protein (APP), the precursor of amyloid-beta, a glycoprotein associated with Alzheimer's disease.
Identifier: GO:0042982
Synonyms: amyloid precursor protein metabolism; APP metabolic process; APP metabolism
Parent terms: is a protein metabolic process
Child terms with annotated genes: amyloid precursor protein catabolic process (3)
